# regulation of non-canonical Wnt signaling pathway

Organism: Homo sapiens
Source: Gene Ontology annotations
Aspect: biological process
Evidence codes: IBA biological aspect of ancestor; IDA direct assay; IEA electronic annotation; ISS sequence or structural similarity

Any process that modulates the frequency, rate or extent of non-canonical Wnt signaling pathway.

Genes annotated directly (3):
- DAAM2 (dishevelled associated activator of morphogenesis 2): involved in, ISS; IBA; IEA
- GPC3 (glypican 3): involved in, IDA PMID:14610063
- ZNRF3 (zinc and ring finger 3): involved in, IEA

Further genes annotated to more specific terms (18):
- CSNK1D (casein kinase 1 delta)
- CSNK1E (casein kinase 1 epsilon)
- DAB2 (DAB adaptor protein 2)
- DACT1 (dishevelled binding antagonist of beta catenin 1)
- DKK1 (dickkopf Wnt signaling pathway inhibitor 1)
- LBX2 (ladybird homeobox 2)
- MLLT3 (MLLT3 super elongation complex subunit)
- NKD1 (NKD inhibitor of Wnt signaling pathway 1)
- NPHP3 (nephrocystin 3)
- PLEKHA4 (pleckstrin homology domain containing A4)
- RNF213 (ring finger protein 213)
- RSPO3 (R-spondin 3)
- SFRP1 (secreted frizzled related protein 1)
- SFRP4 (secreted frizzled related protein 4)
- SFRP5 (secreted frizzled related protein 5)
- SPEF1 (sperm flagellar and cilia associated 1)
- WNT5A (Wnt family member 5A)
- WNT5B (Wnt family member 5B)

Identifier: GO:2000050
Synonyms: regulation of beta-catenin-independent Wnt receptor signaling pathway; regulation of non-canonical Wnt receptor signaling pathway; regulation of non-canonical Wnt receptor signalling pathway; regulation of non-canonical Wnt-activated signaling pathway
Parent terms: is a regulation of Wnt signaling pathway
Regulates: regulates non-canonical Wnt signaling pathway
Child terms with annotated genes: regulation of Wnt signaling pathway, calcium modulating pathway (1); negative regulation of non-canonical Wnt signaling pathway (4); positive regulation of non-canonical Wnt signaling pathway (12); regulation of Wnt signaling pathway, planar cell polarity pathway (10)
